Disease: Isolated Microphthalmia with Coloboma 6
Species: Homo sapiens
Database: Rat Genome Database disease ontology annotations
Identifier: DOID:9001685
Synonyms: MCOPCB6
Parent terms: is a Isolated Microphthalmia with Coloboma
Evidence codes: IAGP association of genotype and phenotype

Genes annotated directly (2):
- GDF6 (growth differentiation factor 6): IAGP from OMIM; IAGP from ClinVar PMID:18425797; IAGP from ClinVar PMID:19864492; 3 more
- GDF3 (growth differentiation factor 3): IAGP from OMIM; IAGP from ClinVar PMID:25741868
